GO term: negative regulation of peroxisome proliferator activated receptor signaling pathway
Species: Gallus gallus
Database: Gene Ontology annotations
Description: Any process that stops, prevents, or reduces the frequency, rate or extent of the peroxisome proliferator activated receptor signaling pathway.
Identifier: GO:0035359
Synonyms: negative regulation of peroxisome proliferator activated receptor signalling pathway; negative regulation of peroxisome proliferator-activated receptor signaling pathway; negative regulation of PPAR signaling pathway
Parent terms: is a regulation of peroxisome proliferator activated receptor signaling pathway; is a negative regulation of intracellular signal transduction
Regulates: negatively regulates peroxisome proliferator activated receptor signaling pathway
Aspect: biological process
Evidence codes: IEA electronic annotation

Genes annotated directly (3):
- PAQR3 (progestin and adipoQ receptor family member 3): involved in, IEA
- STUB1 (STIP1 homology and U-box containing protein 1): involved in, IEA
- TWIST1 (twist family bHLH transcription factor 1): involved in, IEA
